# PMC7108750 F3

Organism: Homo sapiens
Source: Enrichr library PFOCR Pathways 2023
Set type: genes read from a pathway figure of a published paper
Resource: https://pfocr.wikipathways.org/

Genes (27):
- APC (APC regulator of Wnt signaling pathway)
- C5 (complement C5)
- CDK1 (cyclin dependent kinase 1)
- DISP1 (dispatched RND transporter family member 1)
- EGF (epidermal growth factor)
- EGFR (epidermal growth factor receptor)
- ESRP2 (epithelial splicing regulatory protein 2)
- GSK3B (glycogen synthase kinase 3 beta)
- HGF (hepatocyte growth factor)
- IL6 (interleukin 6)
- LATS1 (large tumor suppressor kinase 1)
- LATS2 (large tumor suppressor kinase 2)
- LGR4 (leucine rich repeat containing G protein-coupled receptor 4)
- LGR5 (leucine rich repeat containing G protein-coupled receptor 5)
- LGR6 (leucine rich repeat containing G protein-coupled receptor 6)
- LRP5 (LDL receptor related protein 5)
- LRP6 (LDL receptor related protein 6)
- MAK (male germ cell associated kinase)
- MST1 (macrophage stimulating 1)
- MTOR (mechanistic target of rapamycin kinase)
- NF2 (NF2, moesin-ezrin-radixin like (MERLIN) tumor suppressor)
- PTCH1 (patched 1)
- PTEN (phosphatase and tensin homolog)
- RNF43 (ring finger protein 43)
- SHH (sonic hedgehog signaling molecule)
- SMO (smoothened, frizzled class receptor)
- TCN1 (transcobalamin 1)

Study: PMC7108750
